GO term: ecdysone 20-monooxygenase activity
Species: Drosophila melanogaster
Database: Gene Ontology annotations
Description: Catalysis of the reaction: AH(2) + ecdysone + O2 = 20-hydroxyecdysone + A + H2O.
Identifier: GO:0004501
Synonyms: ecdysone 20-hydroxylase activity
Parent terms: is a steroid hydroxylase activity; is a oxidoreductase activity, acting on paired donors, with incorporation or reduction of molecular oxygen
Aspect: molecular function
Evidence codes: IDA direct assay; IEA electronic annotation

Genes annotated directly (1):
- shd (shade): enables, IDA PMID:14610274; IEA
